# Basilar artery fenestration

Organism: Homo sapiens
Source: Human Phenotype Ontology gene annotations

A fenestration affecting the basilar artery. Basilar fenestration typically occurs at the lower end of the basilar artery just as the vertebral arteries join Fenestrations of intracranial arteries are segmental duplications of the lumen into two distinct endothelium-lined channels, which may or may not share their adventitial layer. They can range from a small focus of divided tissue to long-segment duplication. Fenestrations are the result of partial failure of fusion of paired primitive embryologic vessels or incomplete obliteration of different anastomosis in a primitive vascular network. The association of fenestrations with aneurysms has been suggested in many small case series, though the exact relationship is not well defined.

Genes with this phenotype in their diseases (1):
- ZSWIM6 (zinc finger SWIM-type containing 6): acromelic frontonasal dysostosis (OMIM:603671)

Identifier: HP:6000787
Synonyms: Basilar fenestration
Parent terms: is a Abnormal systemic arterial morphology
